# dystonia 22, adult-onset

Organism: Rattus norvegicus
Source: Alliance of Genome Resources disease annotations
Evidence codes: IEA electronic annotation

A dystonia characterized by focal dystonia or tremor and mild cognitive impairment that has material basis in homozygous missense mutation in the TSPOAP1 gene.

Associated genes (1):
- Tspoap1 (TSPO associated protein 1): implicated via orthology, IEA based on TSPOAP1 (Hsa)

Identifier: DOID:0060967
Synonyms: DYT22AO
Parent terms: is a autosomal recessive disease; is a dystonia
